GO term: biliberdin reductase (NADH) activity
Species: Canis lupus familiaris
Database: Gene Ontology annotations
Description: Catalysis of the reaction: bilirubin IXalpha + NAD+ = biliverdin IXalpha + NADH+ H+.
Identifier: GO:0106276
Synonyms: biliberdin reductase (NAD+) activity
Parent terms: is a biliverdin reductase [NAD(P)H] activity
Aspect: molecular function
Evidence codes: IEA electronic annotation

Genes annotated directly (1):
- BLVRA (biliverdin reductase A): enables, IEA
